Organism: Homo sapiens
Source: miEAA, miRTarBase mature

microRNAs (42):
- hsa-miR-122-5p
- hsa-miR-1253
- hsa-miR-1267
- hsa-miR-129-5p
- hsa-miR-143-5p
- hsa-miR-1827
- hsa-miR-1910-3p
- hsa-miR-214-5p
- hsa-miR-24-3p
- hsa-miR-26b-5p
- hsa-miR-298
- hsa-miR-3650
- hsa-miR-367-5p
- hsa-miR-383-3p
- hsa-miR-4284
- hsa-miR-4294
- hsa-miR-4423-5p
- hsa-miR-4466
- hsa-miR-4493
- hsa-miR-4649-3p
- hsa-miR-4746-3p
- hsa-miR-4790-3p
- hsa-miR-504-3p
- hsa-miR-5698
- hsa-miR-580-3p
- hsa-miR-605-3p
- hsa-miR-6126
- hsa-miR-6501-5p
- hsa-miR-6511a-5p
- hsa-miR-6514-3p
- hsa-miR-675-5p
- hsa-miR-6752-3p
- hsa-miR-6770-5p
- hsa-miR-6811-3p
- hsa-miR-6812-3p
- hsa-miR-6847-3p
- hsa-miR-7106-3p
- hsa-miR-7113-3p
- hsa-miR-744-3p
- hsa-miR-7977
- hsa-miR-8055
- hsa-miR-8057

microRNA set: AKAP5
